Organism: Canis lupus familiaris
Source: Gene Ontology annotations
Aspect: molecular function
Evidence codes: IEA electronic annotation

Genes annotated directly (1):
- TAP2 (transporter 2, ATP binding cassette subfamily B member): enables, IEA

Further genes annotated to more specific terms (12):
- CD244 (CD244 molecule)
- CD4 (CD4 molecule)
- CD74 (CD74 molecule)
- CD8B (CD8 subunit beta)
- FCRL6 (Fc receptor like 6)
- KLRD1 (killer cell lectin like receptor D1)
- KLRK1 (killer cell lectin like receptor K1)
- LAG3 (lymphocyte activating 3)
- LOC100686271 (paired immunoglobulin-like type 2 receptor alpha)
- MFSD6 (major facilitator superfamily domain containing 6)
- PILRA (paired immunoglobin like type 2 receptor alpha)
- VCP (valosin containing protein)

GO term: MHC protein binding
Binding to a major histocompatibility complex molecule; a set of molecules displayed on cell surfaces that are responsible for lymphocyte recognition and antigen presentation.
Identifier: GO:0042287
Synonyms: major histocompatibility complex binding
Parent terms: is a signaling receptor binding
Child terms with annotated genes: MHC class Ib protein binding (2); MHC class I protein binding (7); MHC class II protein binding (4)
